Factor XII deficiency
Homo sapiens, Enrichr library Rare Diseases GeneRIF Gene Lists

Set type: genes associated with a disease
Resource: https://www.ncbi.nlm.nih.gov/gene/about-generif

Genes (16):
- HSPA1B (heat shock protein family A (Hsp70) member 1B)
- MIR24-1 (microRNA 24-1)
- F2RL2 (coagulation factor II thrombin receptor like 2)
- KLK1 (kallikrein 1)
- PLG (plasminogen)
- F11 (coagulation factor XI)
- PROS1 (protein S)
- KLKB1 (kallikrein B1)
- SERPING1 (serpin family G member 1)
- PROC (protein C, inactivator of coagulation factors Va and VIIIa)
- PGAP1 (post-GPI attachment to proteins inositol deacylase 1)
- F9 (coagulation factor IX)
- KNG1 (kininogen 1)
- MASP1 (MBL associated serine protease 1)
- F12 (coagulation factor XII)
- F10 (coagulation factor X)
